Set: TG(22:0/18:3(9Z,12Z,15Z)/22:4(7Z,10Z,13Z,16Z))
Species: Homo sapiens
Database: Harmonizome dataset HMDB Metabolites of Enzymes
Link: http://www.hmdb.ca/metabolites/HMDB46847
Set type: metabolite
Association: protein-metabolite associations by manual literature curation
Measurement: association by literature curation

Genes (34):
CPT2, PNLIPRP2, MOGAT3, LIPG, MOGAT1, P4HB, MOGAT2, CPT1B, LIPE, APOA1, CPT1A, CES1, APOA5, MGLL, LIPA, PNLIP, APOC3, PLB1, MTTP, DGAT2, LIPC, APOE, DGAT1, CD36, PNLIPRP1,
SLC27A1, CEL, LIPF, APOA4, PNPLA4, LPL, APOB, CETP, PNPLA3
